Organism: Saccharomyces cerevisiae
Source: YeastCyc, ConsensusPathDB

Genes (3):
GCV1, GCV2, LPD1

Pathway: glycine cleavage
